microRNA set: mir-23
Species: Mus musculus
Database: miEAA, miRBase Family precursor

microRNAs (2):
mmu-mir-23a, mmu-mir-23b
